# Golgi vesicle transport

Organism: Homo sapiens
Source: Harmonizome dataset GO Biological Process Annotations 2023
Set type: biological process
Association: gene-biological process associations from curated gene annotations
Measurement: association by literature curation

The directed movement of substances into, out of or within the Golgi apparatus, mediated by vesicles. (Gene Ontology, GO_0048193)

Genes (198):
ANK1, AP4M1, ARCN1, ARF3, ARF4, ARF5, ARL3, ATL2, ATL3, ATP9A, ATP9B, BCAP29, BCAP31, BET1, BICD2, BLTP3B, BNIP1, CCL13, CNIH4, COG1, COG2, COG3, COG4, COG5, COG6,
COG7, COG8, COPA, COPB1, COPB2, COPE, COPG1, COPG2, COPZ1, COPZ2, CTAGE1, CTAGE15, CTAGE4, CTAGE6, CTAGE8, CTAGE9, CUL3, CYTH3, DNM2, EHD3, ERGIC1, ERGIC2, ERGIC3, EXOC5, GABARAPL2,
GBF1, GCC2, GOLGA2, GOLGA4, GOLGA5, GOLPH3, GOLPH3L, GOLT1A, GOPC, GOSR1, GOSR2, HTT, HYOU1, IER3IP1, KDELR1, KDELR2, KDELR3, KIF1C, KLHL12, LMAN1, LMAN1L, LMAN2, LMAN2L, MIA2, MIA3,
MPPE1, MYO18A, MYO1B, MYO5A, NAPA, NAPG, NBAS, NKD2, NRBP1, NSF, PDCD6, PEF1, PGAP1, PICK1, PITPNB, PLPP3, PREB, PRKD1, RAB12, RAB13, RAB1A, RAB1B, RAB29, RAB2A, RAB33B,
RAB43, RAB6A, RAB6B, RAB6C, RAB6D, RAB7B, RAB8A, RAB8B, RABIF, RANGRF, RBSN, RER1, RINT1, RP2, SAR1A, SAR1B, SCAMP1, SCAMP2, SCAMP3, SCFD1, SEC16A, SEC16B, SEC22A, SEC22B, SEC22C,
SEC24A, SEC24B, SEC24C, SEC24D, SEC31A, SGSM2, SLC10A7, SNAP23, SNX1, SNX12, SNX2, SNX3, SNX8, SORCS1, SORL1, SPAST, SPIRE1, SPIRE2, STEEP1, STX10, STX17, STX18, STX5, SURF4, TAPBP,
TBC1D14, TBC1D20, TEX261, TFG, TMED1, TMED10, TMED2, TMED3, TMED4, TMED5, TMED6, TMED7, TMED9, TMEM115, TRAPPC1, TRAPPC10, TRAPPC11, TRAPPC12, TRAPPC13, TRAPPC2, TRAPPC2B, TRAPPC2L, TRAPPC3, TRAPPC3L, TRAPPC4,
TRAPPC5, TRAPPC6A, TRAPPC6B, TRAPPC8, TRAPPC9, TRIP11, USE1, USO1, UVRAG, VAMP7, VAPA, VAPB, VPS51, VTI1A, VTI1B, WHAMM, YIF1A, YIF1B, YIPF4, YIPF5, YIPF7, YKT6, ZW10

Link: http://amigo.geneontology.org/amigo/term/GO_0048193
